# Stroke hemorrhagic

Organism: Homo sapiens
Source: miEAA, MNDR precursor

microRNAs (1):
hsa-mir-16-1
